Set: PMC6804972 F3
Species: Homo sapiens
Database: Enrichr library PFOCR Pathways 2023
Study: PMC6804972
Set type: genes read from a pathway figure of a published paper
Resource: https://pfocr.wikipathways.org/

Genes (19):
CKM, FOXM1, HEY2, KCNJ5, CASQ2, ATP2A2, E2F1, RCAN1, MYL3, APOA1, KCNJ2, ACE2, SLC9A1, NPR3, THBS4, BCL6, VDR, NPPB, RAF1
